Organism: Mus musculus
Source: Gene Ontology annotations
Aspect: molecular function
Evidence codes: IEA electronic annotation; IPI physical interaction; ISO sequence orthology; ISS sequence or structural similarity

Genes annotated directly (7):
- Cnot12 (CCR4-NOT transcription complex subunit 12): enables, IEA; ISO
- Hif1an (hypoxia-inducible factor 1, alpha subunit inhibitor): enables, ISS; IEA; ISO
- Kif21a (kinesin family member 21A): enables, ISS; IEA; ISO
- Oaz3 (ornithine decarboxylase antizyme 3): enables, ISO; IEA
- Rela (Rela proto-oncogene, NFKB subunit): enables, IPI with Ehmt1 PMID:21131967
- Shank1: enables, ISS; ISO; IEA
- Terf1: enables, IEA; ISO

GO term: ankyrin repeat binding
Binding to an ankyrin repeat of a protein. Ankyrin repeats are tandemly repeated modules of about 33 amino acids; each repeat folds into a helix-loop-helix structure with a beta-hairpin/loop region projecting out from the helices at a 90-degree angle, and repeats stack to form an L-shaped structure.
Identifier: GO:0071532
Synonyms: ANK repeat binding
Parent terms: is a protein domain specific binding
